# ZNF223 (zinc finger protein 223)

Organism: Homo sapiens
Source: ChEA3 tissue library, upper GI
Content: genes co-expressed with the factor in samples of this tissue

Co-expressed genes (300):
ADPRM PINX1 RP11-1029F8.1 SNX3 RP1-140K8.2 SPCS2P1 RP4-799P18.5 MTRF1LP1 TUBBP9 CHCHD2P3 RP11-348H3.2 CTD-2182N23.1 RPS15AP40 RP11-478C6.6 ATP8A2P1 HSPE1P27 BMPR1A ELOVL3 MTND1P15 RPL15P18 AC005776.1 DYDC1 RPS15AP36 MTND5P24 HTR5A
CTD-2282P23.1 SCML2P1 SSX6P FOLR1 NOL8P1 RPL7P57 RPL5P7 RP11-366M4.17 HNRNPA1P43 RP11-567G24.1 CCDC110 RPL23AP16 FAM27D1 RP11-61G24.1 RPS2P35 KBTBD11-OT1 ZNF863P RPL21P123 RP11-15B17.2 RIPK2 AC015688.3 CD8B RPL21P42 FNTA COLEC11
TMEM97 ZNRF2P2 RP11-14C10.2 IL3 CALCR DORIP1 ZNF80 METAP2 GPR61 BLOC1S4 ARL16 RP11-254B13.4 ATP1B1P1 CDNF RPL21P112 ZSCAN9 SEC31B UBE2V1P1 ZFP1 PNMT AC017081.2 KCNA5 RP11-195B21.3 HCFC2 SPATA32
CTD-2013N17.1 AL590762.6 IHH LRRC58 CTC-281F24.3 H2AC19 TTC31 RP11-115A15.2 RNLS RP11-618P17.4 CXorf49 CXorf49B IMPA2 RP4-785G19.2 SLTM FTLP6 MTCP1 SH3BP5 DCN RGS17P1 CLEC2B H3C6 BRD7P1 TSPAN16 AC111200.2
DNAJC2 SPINK13 MTND2P32 RP4-765C7.2 MAPK1IP1L PPP3R2 AC129778.2 CCR7 ZNF603P RPS4XP19 PAX3 RP3-401D24.1 ADI1 SPDEF FOXB1 H2BC4 HOXA5 MDFIC HGF REV1 AMD1P3 FAHD1 HLA-DQB2 BX842568.4 IL17D
RPS7 TPTE2P1 ZNF287 HMG20A AC005281.1 POLR2J2 KLC3 GPRASP1 CCT4P2 HSPD1P6 AC027612.6 RASGEF1A AFM RAB13 RPA2 RPL9P25 THNSL2 NR1D2 ILF2 RP11-315D16.2 RP5-1099D15.1 SEPTIN7P8 CCDC160 CREB3L4 RP11-627K11.1
PNKD CH17-258A22.4 GSTA1 NDUFAF4 RP11-1079K10.1 SERTAD1 RPL34P27 SLC35D2 PCMTD1P7 GSTA2 PHF3 RP11-51C14.1 CEP85 RP11-73B8.1 FAHD2CP OLIG3 RP11-107F6.4 HAGH UQCRFS1P2 PMEL DDX43P2 HMOX1 RP11-512G4.1 NOX1 CH17-431G21.1
RP11-49P4.7 MTND5P28 RPL23AP93 SLC68A2P NDUFB4P3 MZT1 EEF1AKMT3 RPSAP66 PRDM15 CRELD1 GDF15 ISM2 PTCHD3P2 CACYBPP2 BDNF GNG5 ORMDL2 CTF1 PPM1B PSG11 LAMTOR1 RP11-131J4.12 RP11-498M14.1 PSMG2 HPS3
RAD51AP1P1 SUMO3 RP11-730B22.1 HES5 QRFPR ATRAID EBLN2 DGCR6L HOXC4 OR52A1 RPL39L RP11-296E7.1 AC087163.2 CSRNP3 PRIMPOL RP11-941H19.2 B9D1 ACADL RP11-119F7.3 WDR73 AARD PSMC3IP CLDND2 AC090960.1 FAM114A1
CHCHD2P9 ELOCP3 RP11-56H16.1 DNM1 RAET1K RP11-422P24.9 RP11-58A11.2 THRAP3P1 KRT18P61 RP11-347H15.5 RAB42 RBM8B PRKY PDCD2L HMOX2 KRTAP4-16 RPL35AP31 NOAZFP GAS2L2 AC010980.2 FGD5 HSD11B1 F13B TM4SF5 IMMP1LP1
GAPDHP70 RP11-48B14.1 HNRNPA3P11 DGUOK RP11-357K9.2 TUBBP8 AP000436.4 MSC TMEM242 C8orf48 AGXT RP11-23E10.4 MPV17 APOBEC3H GPX7 KLF2P1 SERBP1 RP3-406A7.3 GALNT9 SP9 TCERG1L RP11-423E7.1 RP11-690G19.4 SPATS2L B3GAT1
RBBP7 CDK6 AC005086.1 CXADRP3 SLC39A12 LIMS1 RP11-321N4.5 KCNRG ZFYVE9P1 CH17-296N19.1 DZIP1L HNRNPCP3 FGF7 CCDC74A SMG6 RHOQP1 G2E3 FAM217B BTF3L4 HNRNPCP8 OR7A17 PIWIL2 MISO1 NPHS1 NUP88
